# glycerophospholipid flippase activity

Organism: Candida albicans SC5314
Source: Gene Ontology annotations
Aspect: molecular function
Evidence codes: IMP mutant phenotype

Catalysis of the movement of a glycerophospholipid from the exoplasmic to the cytosolic leaflet of a membrane, using energy from the hydrolysis of ATP.

Genes annotated directly (2):
- DNF1: contributes to, IMP PMID:36214556
- DNF2: contributes to, IMP PMID:36214556

Further genes annotated to more specific terms (1):
- CDR3 (Cdr3p)

Identifier: GO:0140333
Synonyms: glycerophospholipid flippase activity (exoplasmic to cytosolic leaflet)
Parent terms: is a flippase activity
Child terms with annotated genes: phosphatidylethanolamine flippase activity (1); phosphatidylcholine flippase activity (2); phosphatidylserine flippase activity (1)
